Regulon: NAC046 binding targets (part 1 of 2)
Species: Arabidopsis thaliana
Database: Plant Cistrome DAP-seq (O'Malley et al. 2016)
Family: NAC
Product: NAC domain containing protein 46
GEO sample: GSM1925550
Assay: DAP-seq on PCR-amplified, unmethylated leaf genomic DNA
Peaks: 13094
Target rule: peak summit from 1,000 bp upstream to 200 bp downstream of the gene start

Genes with a peak near their start (4211):
AT1G20100, AT2G22650, PRMT10, AT4G31330, ACD1, AT5G22440, AT3G21310, AT4G29030, MAP70-4, AT5G64850, AT2G29370, AT3G25430, scpl50, AT2G32470, CYP705A25, AT3G16510, AT2G35744, AT3G23770, AT3G12440, AT5G26114, AT2G19700, AT3G25590, AT2G22425, NF-YB5, AT1G20570,
AT1G11572, AT4G21780, J20, LCR75, PHV, AT1G48280, AT3G14855, AT2G35747, AT5G42053, AT5G08250, SEC, ABCA3, AT1G30730, AT3G43250, BGLU31, GAD5, AT1G65160, AT1G53640, PKDM7D, TRM12, AT5G09560, EXPA11, GLN1;4, SBP2, TRM3,
AT1G26921, AT5G66740, AT3G62780, RLM3, AT2G43340, AT1G53540, OCT5, AT1G05510, AT1G04960, AT2G24390, AT3G26880, DPB, AT5G02510, GSTU25, LEP, AT5G55410, AT2G09990, AT2G06500, AT4G13680, AT4G09970, PAP22, AT3G46990, sks14, AT3G60410, CSLB02,
AT4G39020, AGL71, AT5G25930, XTH5, AT5G41470, AT1G73602, AT4G36790, CNGC8, AT3G19615, AT1G63535, AT3G52345, AT2G03140, AT4G36120, IAA18, AT5G13880, CAL, AT4G20115, AT2G31560, AT2G41178, AT3G11280, PHOT1, MPK1, PDK1, C2, AT2G13950,
AT4G34950, AT4G19190, AT4G31240, AT1G69730, AT3G20710, NSP5, AT1G43610, AT5G20670, AT4G11680, AT1G62070, AT2G43240, AT1G14560, CHX14, CLE10, AT2G37670, ATR, AT3G24830, AT2G30505, AT3G05160, AT5G37130, AT1G21660, AT2G04810, AT4G16050, CRK15, AT5G57070,
AT4G18860, AT3G46920, AT4G39110, MIR851, AT3G60960, AT1G55830, AT1G31370, AT3G20690, AT5G25754, AT1G19715, SLK2, AT3G27860, SYP43, AT1G02670, AT2G24650, AT4G25070, AT2G33300, AT5G66070, PTAC18, RAB28, DAN1, TIM44-2, AT5G19440, NAC073, AT4G18100,
AT3G09960, RLP48, AT2G39855, AT1G28695, AT1G18486, AT2G39320, AT3G57250, AT4G30840, AT1G32920, AT4G03292, GlcNAc1pUT1, VAG2, AT3G05741, MYB14, HB21, SDH2-1, AT1G55800, AT5G57730, AT5G51140, AT4G05270, AT3G25940, AT2G31990, AT1G30680, AT1G03620, AT5G02385,
AT5G22794, AT1G12064, LPAT5, AT1G26410, HB28, XYL4, TAO1, AT2G33090, AT4G37409, MEF1, AT3G45935, RLP21, AT4G31265, TPPG, AT1G19310, ABCG20, AT1G58120, EMF1, AT3G57540, Fh5, EIR1, AT1G03990, AT3G54410, AT1G05340, AT1G16225,
AT1G07120, AT3G46658, AT4G34560, AT3G62730, PNC1, DPBF2, AT3G49440, AT2G20030, CPNIFS, ROPGEF10, MAP1B, AT1G50110, BETAG4, AT3G53380, AT2G01560, RGP3, ENODL1, AT3G04545, AT2G20360, AT3G61035, RLP50, AT1G62978, AT4G32080, AT4G18501, AT1G78210,
LCR46, AT4G10507, AT4G02230, AIP3, CYP76C6, AT1G65342, AT1G59675, PTAC16, AT3G15040, AT1G55460, AT3G43750, NAC070, AT1G19020, CBF4, PSAH2, MOP10, AT4G18090, CYP96A2, ATCRT1, AT1G35490, AT4G35589, AT4G12190, MCD1, SNL6, AT3G04525,
AAC3, AT1G27990, AT1G65150, AT3G10986, AT4G26830, SPS2F, AT2G03660, AT3G21210, AT3G51325, AT3G26890, VRN1, AT1G18390, AT1G22885, AT3G48860, AT1G12855, AT1G58110, AT3G62260, AT5G13520, AT1G54010, AT5G14330, AT4G36945, AT3G14510, SBH1, AT2G23060, SmD3,
TED4, AT4G02760, IDD2, AT1G15670, AT3G06220, AT4G17830, AT3G30705, AT1G52490, KUOX1, AT4G09647, AT1G51540, MYB31, UGE2, NAC074, AT4G03200, AT4G33150, AT1G23250, MBD11, AT3G20340, AT5G43830, AT2G02600, AT2G43640, CYP96A14P, scpl36, AT4G10820,
AT1G05270, CPK25, AT4G32785, AT1G71140, EM1, AT5G65207, AT5G64500, CUE1, EXPA10, DTX35, MLP34, SEP4, CID12, GRH1, ISA1, SDG21, AT2G42900, Phox4, AT5G04250, AGL97, AT5G50290, AT5G02502, AT1G54220, AAPT2, WRKY32,
CYP88A3, RALFL32, ABCA12, NIC3, ALG10, SAL2, HIPL2, AT5G16920, AT2G22760, AT2G05360, AT3G54040, AT1G74910, AT4G19112, GONST2, AT3G58440, AT1G19340, AT3G21790, AT1G65080, AT4G19570, AT1G53163, AT4G37700, AT1G14730, AT4G17940, AT5G49525, CYP78A6,
HYR1, AT3G60110, PRA1.B4, ADF11, RAP2.4, AT5G24880, AT5G28320, AT4G24970, CPT, A/N-InvA, AT1G50450, HGO, AT4G31030, AT3G24150, AT3G13740, AT5G52740, SNOR37-2, AT1G58170, AT4G18905, RLP36, AT1G20820, AT1G76050, AT3G58220, EMB2777, ESL1,
AT3G51670, SK21, AT3G11395, AT2G10560, AT1G52930, AT3G59170, AT3G03405, AT2G38823, AT3G18860, HOL3, AT1G62420, AT4G19110, AT2G25970, AT1G62130, NQR, SNC1, AT1G46840, AT5G65540, AT5G54820, AT4G28450, AT3G15690, UMAMIT24, AT4G30620, RBOHB, AT2G44010,
SYD, AT2G02410, AT5G67385, AT1G64195, AT4G18870, STP14, DGAT3, PYR4, AMS, AT2G43880, AT4G35670, AT1G65140, AT1G62520, NUDT11, AT4G14315, AT4G31070, AT4G36610, NEK4, NAP7, AT1G67000, AT5G08430, AGC1.5, emb2731, AT2G05600, UNE9,
RPC14, AT4G01640, AT1G50180, AT3G28570, ACR3, AT1G47578, AT3G53930, AT1G12890, AT3G05155, TPR15, AT5G56570, AT1G77770, AT3G45040, MES6, AT4G17560, TPR7, AT5G14730, AT4G22900, CYP96A1, CGL1, AT4G30872, NF-YB3, CVL1, PWP2, MDAR4,
AGL83, ANNAT1, AT1G27050, AT1G74870, AT1G05330, AT4G12940, COL5, UGT76E12, ABCC7, AT3G25240, AT3G22270, HSFB2A, AT3G05625, AT1G80250, AT5G61390, AT5G03668, AT2G35430, UF3GT, LCR43, AT3G10974, AT3G27360, ZPR1, AT2G16750, KCS21, ESP1,
AT1G42980, ZML1, AT3G15960, AT1G06923, DREB19, MLP-300B, AT5G55100, NPC1, AT5G15570, AT1G78940, FBW2, AT5G53730, MIR158a, AT1G73750, VSR5, AT3G51090, PAB2, ROPGAP3, MYB92, AT2G16270, AT5G45950, IQD20, ERD2B, AT5G01780, AT1G74620,
AGO3, AT5G65030, PBCP, AT1G20520, AT2G38150, PHB7, MEE18, AT1G28280, AGL72, AT1G19320, POR C, HOG1, BAM5, IAA29, AT2G15710, AT1G24062, AT5G59055, AT5G04710, HEMA3, AT5G48190, NAC049, AT2G18690, AT1G58122, AT3G13340, AT4G07670,
STN1, AT1G09176, AT3G44190, AT4G17765, SFH12, AT5G25820, FAD6, AT1G23910, LCR15, AT3G04350, SNOR105, SK13, IDH-IV, AT1G80620, AT5G35603, AT3G20160, ERD7, SPL4, CSI1, AT2G05410, OSM34, AT1G65830, AT2G01920, G18F, AT1G23720,
AT3G08520, AT5G48657, AT3G11770, AT5G40640, AT1G77930, TRM31, AT2G44260, AT3G23350, UGT71C2, MBD9, AT4G28790, AT2G43740, HLS1, AT1G11240, AT1G61420, AT1G80150, SKIP3, AT1G25375, EXPA6, AT5G58412, AT5G35640, AT3G42770, AT3G58280, AT4G03285, AT1G72800,
AT3G50290, CRK12, CYP89A7, AT1G49032, APE2, AT5G49334, ABCB17, HVA22B, OFP17, PIN1, AT3G49610, GBF2, UGT74D1, AT5G17350, AT2G09970, ABCG5, AT1G64920, UPS1, UMAMIT2, AT4G25920, APRR4, LSH9, ELF4-L1, AT2G40820, AT5G58900,
AT1G47790, AT3G05950, AT3G49140, PKS2, AT5G49640, AT3G61270, AT5G58575, IQD5, EXPA9, AT2G29020, AT2G39280, AT1G09370, AT3G26250, MIR167c, G3Pp3, AT1G31130, PHT3;2, AT1G61760, ULI3, AT4G14615, PUP1, ATL8, AT1G50690, AT1G68526, RTM2,
AT3G29300, AT1G72500, MAP70-3, CAT4, AT4G26820, AT1G09794, AT1G47530, AT1G67020, ATPXG2, AT4G34380, THA2, ROPGEF7, AT5G64230, GNL1, YKT61, FNR1, NADP-ME3, SAP10, AT2G35730, PLL5, AT5G05910, WRNEXO, AT1G21475, APC2, AT1G56140,
ABCB3, AT5G52620, MOS6, HAOX2, NAM, ABA1, AT1G17010, AT4G34215, AT5G05520, AT5G18920, PHT1;2, AT1G50870, AT5G35610, AT5G03445, bZIP75, AT2G03580, AT1G47680, AT5G01030, AT3G46930, AT1G50120, AT1G19025, LEA14, AT1G80245, CLE9, AT1G74875,
AT1G55040, AT3G46668, AT5G58570, MIR169a, TT10, AT3G08610, AT3G58877, AT3G53320, AT1G64563, AARE, SPPL2, AT5G54062, AT5G17830, ATMAP65-6, AT1G55450, YSL3, DIN9, AT5G02570, UGT87A2, AT1G52460, AT1G73040, AT4G29550, MC5, AT5G09840, AT1G56670,
CYP711A1, CUC1, AT5G08391, AT4G17713, AT2G03110, AT2G29870, AT4G09120, NAT7, HEMB1, AT4G39345, IDA, AT3G08920, AT1G34490, AT1G12990, AT4G25845, AT3G57000, AT1G74410, AT3G51870, AT1G13607, UGT85A1, AT1G29640, JAL33, AT1G27300, TPS9, AT3G04190,
AT3G53310, FZR3, AT5G03870, AT5G01070, AT3G51915, AT4G03440, CLPX, AT1G15970, MC9, PSY1, FKBP53, AT1G16020, AT1G26330, AT2G18860, ML3, BGAL17, AT1G19970, AT2G41380, FRD3, AT5G22340, AT3G60440, MYB97, AT4G22240, IAA5, RCD1,
AT1G80320, ROD1, AT1G03660, AT3G03130, HDG7, RLK4, SAUR26, AT3G53940, FLA17, AT1G62820, AT3G21660, HIR2, AT1G30070, AT1G73760, AT5G45113, AT1G05080, GL2, AT5G60270, AGT2, AT5G49690, AT2G33855, MEB1, AT4G16920, UXS1, EIF4B2,
IPS1, AT2G42360, PRXCB, AT5G04980, AT3G11380, AT5G57970, AT3G48275, AT3G20850, AT3G48790, AT5G42895, CYP72A7, CPA, CM3, AT5G17700, AT2G39920, AT4G22305, AT1G58050, AIRP1, AT4G08691, CYP718, AT1G55280, NAC083, AT4G16830, AT1G13520, ENO1,
AT2G24370, AT5G17980, AT5G41740, AT3G15909, AT3G26720, EXO70C2, AT1G09520, AT1G34110, AT1G04340, BIP2, AT4G24350, AT2G20805, AT2G03850, SDP1-LIKE, AT5G38386, IQD29, LIN2, AT5G39940, AT1G61610, AT4G29970, BIGYIN, EDA30, XRCC2, NAC057, AT3G47210,
AT3G19400, AT1G05990, MES19, CYP704A1, AT2G42470, AT4G13180, AT1G33890, BBX32, AT2G45520, AT5G62800, ABCG13, AT3G03510, AT4G10360, AT3G53840, AT1G26490, AT2G46375, LEA7, ATHB13, 5-FCL, AT1G12300, AT3G15140, AT5G15802, TIL, AT5G50130, DOF6,
AT1G28040, AT4G13110, AT3G22345, CYP97A3, AT4G17780, AT2G25735, EDA36, AT5G49280, AT4G05497, VAMP726, AT3G55920, AT4G13630, AT1G69630, AT4G17270, AUG6, PEPC1, A7, SAG21, BRH1, AT1G66920, AT5G52780, COAD, AT4G14622, CYP71B34, AT4G11985,
AT5G46105, AT1G47920, AT1G76630, AT4G04404, AT5G52420, AT2G39445, ABCG19, AT2G01580, MYB76, AT4G35510, AGL51, PP2-B5, AT4G31960, AT3G61680, AT1G13755, AT3G23760, AT4G10000, NRPB1, EMB2453, AT2G23270, AT1G47280, AT5G46060, AT5G54148, EMB1467, AT2G30020,
AT4G14620, AT4G00200, MIR164c, WRKY48, ATSAC1B, MGD1, AT1G60400, NIC2, CAM3, LCV2, AT2G46490, STO, AT5G47440, DSEL, AT1G49960, BAT5, GRF8, AT5G04000, AT5G65305, ASN3, GASA2, AT4G09880, DPMS2, AT3G05400, CYP706A3,
AT2G29780, AT5G03810, AT1G73850, AT3G23740, AT1G14330, AT5G14495, AT5G65980, AT1G76370, AT1G23040, UMAMIT38, AT1G74610, AT5G38270, AT1G73450, AT1G52343, AT2G16300, AT4G30150, AT2G19260, AT3G07570, AT3G63380, ATGSTF13, AT5G61180, ABCC10, PDLP8, GPAT2, AT4G15040,
CPK5, XGD1, AT1G19980, FAP3, AT2G15300, AT5G02000, AT3G01513, AT3G16880, RAD23B, CTF7, AT3G27865, AT1G49390, AT1G16310, AT2G15220, COX19-1, AT5G06120, CYP89A5, AT1G77150, SRO3, AT5G43520, OCT1, CCP1, AT2G46308, FH3, BGAL9,
AT4G30030, AT2G47560, AT5G17130, AT3G21680, AT1G13340, AT5G61940, AT5G15220, AT5G18640, CYP96A5, AT3G13677, AT3G16200, AT3G50210, RL5, DBR1, NRT1.8, ProT3, DRT112, AT4G26582, AT5G55840, AT1G71840, AT4G10010, YUC8, DCAF1, AT4G29620, AT1G43600,
IAA2, AT4G37710, BHLH100, AT3G03240, AT1G33500, AT2G21200, ZKT, AT4G34170, AT5G67410, AT3G01322, AT1G66610, AT5G65040, AT1G61165, AT4G04690, AT2G34985, AT5G60080, ATG2, AT1G49610, AT5G53990, AT1G32140, UGLYAH, AT3G51990, AT1G14549, CER7, AT4G03630,
KEG, ERL2, AT5G51340, MEE62, THH1, AT3G57020, AT2G30720, ICK1, AT5G44375, CYP710A3, CYP76C2, AT3G13070, AT4G27395, AT4G32930, AT4G31615, AT3G57710, AT1G53560, AT3G62270, HDA2, AT4G19095, AT5G04386, AT5G01215, AT1G55690, TPR9, LAG13,
GolS3, PR4, AT3G08780, AT3G10750, AT2G05420, AT2G45620, UGT71C5, AT2G48100, AT3G20015, AT1G36060, AT2G31550, HT1, ALA3, sks7, AT1G35350, AT5G47190, AGAL1, AT4G30910, scpl29, Fes1B, AT1G24300, AT3G59950, AT2G35420, MBF1A, AT3G53040,
AT1G05070, AT2G35750, AT3G60560, AT5G18130, AT3G61290, AT2G35605, CYP96A10, TEM1, AT1G32250, PUP16, PGP1, AT3G03670, AT3G17530, PUM22, RAB1A, AT1G55760, CLE43, AT3G12850, RWA1, AT5G27967, AT5G47306, ACHT3, AT2G41670, AT3G24750, AT3G49220,
RPN10, CNGC15, AT4G32440, AT2G03250, TRM14, AT4G22640, AT3G62580, AT1G77910, PSY, AT1G29465, AT1G53660, PAP17, AT1G68380, JAC1, AT4G26170, AT4G37510, ENODL22, NAC041, MSL4, AT1G72880, UGT73B5, AT2G34460, AT3G60420, AT3G04150, AT5G64980,
AT1G52430, AT3G07115, AT4G05430, AT5G38910, KLCR1, AT1G27260, AT2G48080, AT1G20800, AT4G11910, AT5G20940, AT1G30910, AT3G19390, CHX20, FDM3, AT1G68920, PFK6, AT2G26100, AT4G29310, PPR336, AT2G29300, AT4G09300, AT3G02910, AT2G37160, AT4G33170, CHX16,
AT5G23460, AT2G34355, GH9B15, AT1G05670, AT1G29020, EDA24, AT1G13490, AGL101, SIP4, AT2G44360, AT3G04330, CYCD7;1, AT3G63240, GRP14, HWS, AT2G32050, NDB3, AT5G39450, AT5G48510, BRL3, AT3G45200, AT1G10780, AT1G21990, AT2G15130, AT1G04501,
AT3G48960, AT1G10740, AT5G38240, AT4G20430, AT1G65130, EC1.3, AT3G61198, AT4G09810, PEN1, CLPR4, AT3G19500, AT5G54760, GSL1, AT3G49305, AT5G42570, AT1G10490, AT4G38060, NTL, AT1G49250, AT1G23330, AT4G30350, SYTC, NIK1, AT3G19085, E13L3,
AOC1, EXPB2, AT2G30220, UKL3, AT1G31550, WRKY38, DABB1, PSK2, AT3G50751, CNX2, GAE5, AT2G24255, GATL4, AT2G19380, AT4G21260, AIG1, AT1G52910, CPL2, GSTU7, AAP3, AT5G18420, ATCHX5, ALDH6B2, AT4G12065, AT1G56045,
FBH3, DOX1, SKS1, AT4G35500, NUDT17, SSL1, PKT4, AT1G26450, AT5G07090, MIR827, UGE5, SEC15A, AT5G23950, AT4G28020, TPS10, AT3G32180, AT1G14940, AT2G25740, GATA19, APG5, NRAMP6, AT5G60520, AT3G58420, AT5G17847, AT5G57080,
AT1G53550, EMB2271, UGT76D1, AT5G01740, AT2G41475, AT3G22560, AT3G54100, FIP2, PPH, KCO2, RNS2, OVA5, HIPP21, AT3G26100, YSL2, AT5G40300, pPLAIIIbeta, AT2G33710, AT5G18910, ATBETAFRUCT4, AT1G04910, CYP86A1, AT1G05790, RUS3, GRP19,
AT1G52710, AT4G11730, AT1G17620, LCR38, AT1G30540, AT3G28950, AT3G50990, UXS5, DJ1B, AT3G14160, AT2G17710, EMB3103, AT1G18490, AT1G07920, AT4G31740, NAC001, AT5G44820, CDG1, AT2G32600, AT2G26440, AT4G11690, TRM6, STP12, AT1G43666, AT3G16780,
AT2G43700, AT5G46510, AT3G25490, AT3G24612, AT2G37660, AT4G13100, AT3G62820, AT1G71000, ABCA7, AT2G38570, AT5G23390, AT5G16360, ECA1, MYB85, AT3G01980, AT1G29680, AT1G61095, STR18, OFP2, AT1G28610, STN7, NRT1.7, AT2G11778, NF-YB12, WRKY75,
CYP706A7, AT5G41765, RLM1, HB16, HTB9, AT3G10760, LUP2, AT3G12190, AT3G15536, FKBP12, AT4G16745, AT5G18550, PLP6, AT2G20590, THFS, PHT1;1, AT1G27580, AT4G29710, AT5G10340, AT5G57345, AT4G10420, CRF5, AT3G56510, AT3G28190, WAK5,
AT1G53820, AT2G41200, AT1G76892, IDL5, AT4G15260, CER10, AT1G56320, DEG3, AT4G04340, GAUT14, AT5G22430, ALDH3H1, AT4G12950, AT2G29930, CRK11, TDX, AT5G07710, AT5G14850, AT3G13600, AT1G34570, eIFiso4G1, AT2G17845, ANAC087, AT1G53360, AT4G05380,
AT5G63690, AT5G10210, AT4G17690, AT1G79480, AT5G66830, AT5G51510, DRP4C, AT5G47260, RPP13, UNE17, AT1G33710, BAM1, MAPKKK16, AT1G08125, PYD4, AT5G48710, AT5G20790, WIH3, AT5G02650, BBD1, BAS, AT4G11770, AT4G11175, SUMO1, AT4G04320,
MAKR4, YSL7, KDTA, AT3G11385, SAUR29, AT4G19890, AT5G15320, U49.1, MIR157d, AT3G53980, GLP5, AT1G43005, AT1G29210, AT4G22754, AT1G61450, FLS2, AT5G03820, AT1G09230, AT3G11590, APX5, AT1G77682, AT5G66052, AT4G08730, AT1G55930, RPL,
AT5G60350, EMB2423, SYTD, AT1G66855, AT1G07760, RGLG3, PRS2, SAUR20, AT5G53592, AT1G73950, AT4G34930, VHA-E3, AT1G21580, ACS7, AT4G30040, AT2G19410, AT2G21980, AT3G43940, AT3G06460, AT3G27390, HUB2, AT4G10613, VIP1, AT1G31780, ABCC5,
AT4G05240, AT2G34840, AT1G70250, NAC012, U3D, AT1G76510, PPI1, AT5G22670, ARF16, AT1G04380, UMAMIT42, APC1, AT2G35215, AT2G19630, PKS1, AT5G01734, PIF7, OEP6, AT5G11980, ATI1, AT4G16105, AT1G24405, PUP18, AT1G01490, AT2G25737,
RLP30, AT1G30700, AT1G19880, AT3G07540, PSAE-2, RAP, SP1L5, JAL22, AT4G26375, AT4G16770, AT2G08986, AT3G24710, AT3G21570, TAPX, AT5G37320, AT1G03250, AT5G38610, AT5G18540, AT1G23240, AT5G42203, AT1G26916, AT3G56250, AT2G27410, AT5G54930, ROPGEF9,
AT3G04600, AT4G22940, AT3G29760, AT3G45330, SERAT1;1, CKL13, AT2G04220, P4H13, PERK11, SHH1, AT1G62690, AT2G21380, FOLB2, AT2G24440, AT3G08740, AT5G41780, AT1G51840, RTFL11, AT3G10580, AT5G46100, SPP2, AT1G27270, RMA1, BXL2, AT4G17680,
AT1G26500, CCL, GATA23, AT4G36970, MYB88, AUD1, AT3G60075, AT4G01030, AT1G21528, PTAC14, TAF11b, AT1G08610, LCR2, PSF2, AT1G19010, AT1G04330, PTF1, VIM5, AT2G48090, INP1, AT1G04990, AT2G31335, APG8A, AT2G42910, AT1G18850,
AT5G53340, AT5G49860, DAR5, GGT3, DAZ2, GME, AT1G80120, AT4G29650, AT1G68730, AT1G67420, APO1, AT4G04953, AT4G39280, AT3G18680, AT5G03580, AT1G75870, GulLO3, AT2G34170, AT1G73770, PAB6, AT4G18180, MIR845a, AT2G04045, AGO1, AT3G11800,
AT1G13640, SHOT1, AT2G38100, AT1G30757, GGPS3, AT1G50470, AT5G22160, AT5G05790, CESA9, MIR842, GRP4, AT4G15700, TBP1, DEG2, AT2G41150, AT3G51980, AT4G29450, AT1G35330, OFP4, NRPD1A, AT4G02420, C/VIF2, AT1G70280, ILL2, AT4G00315,
LCR63, AT4G05540, ADF3, AT1G43630, AT4G33720, AT1G74360, PARG2, FRS1, AT3G10680, AT2G38410, AT5G12960, AT3G22440, GA2, SUF4, AT5G20440, SPT1, AT1G13750, AT3G61389, AT3G25233, AT5G28237, AT1G30972, AT4G19820, YDA, AT1G79640, MIR398c,
MIR861, AT2G40110, AT1G23560, AT3G45310, AT1G66345, AT5G55970, AT3G16175, ROC7, NAC053, AT1G51130, AT5G25840, PDE337, AT3G13845, HMGB1, p24beta2, GH9B5, AT1G15450, AT3G14250, LCAT3, AT5G46520, AT2G36540, AT3G03290, SGA2, CRK16, AT4G14930,
AT3G06780, MYB115, KNAT6, CBSX3, RCAR1, AT4G39838, AT1G10440, ILL5, AT1G32220, MO1, AT3G48390, AT1G58225, AT5G61630, AT5G51880, MEE27, AT2G29040, AT3G24615, AT1G55805, AT2G42710, AT1G60370, NAC010, AT4G38070, NAC084, SIP1, ASA1,
PUB15, BOR4, FLS5, LCR54, AT3G01316, AT5G43400, AT4G10800, AT5G27370, ABAP1, HEN4, AT3G54310, RPN12b, AT1G74150, AT1G52450, BLH11, AT5G10620, AT1G04970, AGL86, AT1G72760, pde194, AT2G34380, AT2G44390, AT3G28610, AT1G02550, AT4G14490,
AT2G26240, AT3G05327, AT1G07460, AT3G45740, AGP3, AT1G56060, AT3G58450, AT4G09940, AT2G18721, AT3G11600, AT2G37800, AT3G24640, ECT8, AT1G19200, RABB1a, AT3G15605, AT1G59725, AT2G02060, AT2G03505, AT3G05170, FHY1, AT1G61880, AT3G04590, RGF3, AT3G26490,
AT1G49952, AT1G48405, BIK1, RH20, UBC36, AT4G09100, AT2G19000, AT2G30460, CYP71B2, AT1G06265, AT3G60070, AT5G42940, AT3G63270, AT3G51632, AT3G58270, SYP52, AT4G35680, AT1G23710, AT3G14470, MGH3, AT2G24060, AT1G17430, CYP86C3, RAB8C, SPL5,
PTR5, AT4G21216, AT5G63063, IAA10, AT3G51540, AT1G66930, AT1G13160, IRE, AT4G04680, TPR13, AtMT4a, PRK, AT3G44755, MT2A, GATB, CHAL, LTPG1, AT1G19390, GAUT2, NFD5, TT16, AT3G24250, PP2-A15, AT5G18980, AT4G02870,
ASG3, WR3, SK8, AT1G17850, AT5G38850, AT5G18255, AT5G13900, DGK1, MYB3R-3, EDA31, SAE1A, SCPL34, AT3G60480, RGLG4, AT3G11930, NF-YA1, AT4G15050, CSLB01, AIRP2, AT2G15880, NUDT8, AT1G69860, UMAMIT32, RNS3, AT2G02890,
IDD1, CKL2, AT1G06580, AL7, AT1G67670, AT3G57460, YUC10, AT5G12970, AT1G69470, AT3G45320, AT3G26990, AT5G11870, AT4G22610, MTM1, AT3G28270, AT5G56365, AT1G78720, AT3G56891, AT1G26800, BPC7, AT3G06890, AT4G26130, AT3G20680, BPS3, AT1G27385,
AT1G20530, AT3G18180, AT5G22850, AT1G26218, RALFL20, AT4G33840, AT5G52410, AT1G27590, PARP1, CYCP4;1, HMA5, ERS2, AT3G20460, AT5G24940, AT3G50695, AT4G23530, AT3G51470, AT3G51320, AT5G24040, AT1G07400, SCPL7, AT4G36420, TPS04, AT5G46320, AT1G59865,
MGT3, AT3G13229, G-TMT, AT4G17840, AT3G07150, AT4G11170, AT1G78400, MYB33, AT1G50575, AT2G34480, GALS2, AT4G16030, TXND9, CIPK19, AT2G41600, G3Pp1, ECP63, AT1G44770, AT5G13810, SKL1, AT3G09510, AT1G61688, HEMA2, AT1G73340, AT1G63010,
MES15, AT1G72580, AT1G34060, AT5G53770, ERF2, AT1G77890, AT5G01880, AT2G18193, TBL19, AT1G55590, AT2G37585, EMB1895, AT5G23170, AT1G48970, DPA4, AT5G65687, CAO, CPK20, AT1G16025, LAS, AT1G61360, AT1G54230, CYP710A1, AT3G18120, AT3G51265,
AT5G44960, BEH4, AT3G09850, AT1G70880, AT1G04500, MEE66, AT3G32980, UBQ11, SDH1-2, AT2G41610, VAMP727, AT3G06880, AT2G44400, UPB1, WAK4, NEK2, G3Pp2, CYP705A4, AT1G72645, OPR2, AT5G15190, AT5G25340, AT3G58820, XBAT33, AT3G26540,
BHLH101, PDE247, AT5G63190, HCD1, PDLP1, AT2G28970, AT3G60700, SNL1, AT3G09870, DIN10, ATBCAT-5, OTP86, AT5G03490, XERO1, SYP112, BUBR1, NIP1;2, AT1G24420, UKL5, AGL8, AT4G16930, VIP4, AT5G47229, BGAL15, AT5G41614,
HMA2, BEH1, EFR, AT2G22660, XW6, AT3G60340, AT1G07615, AT2G44420, AT4G33860, AT1G01890, AT4G00040, MIR158b, AT5G37220, UMAMIT27, SVL4, AT2G46535, PUP6, PPa5, MS5, AT2G15640, AT5G24820, MAP65-9, RR20, AT3G19235, AT2G31725,
AT1G72590, AT4G29905, AT1G14550, SCO1, AT2G44090, AT4G38552, RLP22, MIR162a, CUC2, MIOX2, GLTP1, MYB109, AT1G72620, ATCSLA15, AT3G11350, AT1G26430, AT3G17710, AT2G24310, AATP1, AT1G32880, AGD8, GLIP1, CNGC14, AT3G59270, AT3G25221,
ABA2, BIP3, UXS3, AT3G62735, MSP2, AT4G37380, AT5G14690, AT5G50136, AT5G35830, AT5G08480, AT2G43018, AT1G17860, AT1G07870, AT1G73875, SUS3, AT5G54130, DFO, ATTPS6, AT4G33820, EMB2083, AT1G32160, SLD5, AT3G46260, ATS3, CLO4,
AT5G19170, AT4G16720, AT2G34320, AT4G15960, AT4G17245, AT4G35655, AT1G52720, BUB3.2, ENDO5, AT3G26140, AT3G48180, AT1G23052, FAB1B, AT3G59840, AT3G52260, XTH10, AT3G18930, AT5G62065, APX3, WRKY31, AT4G27900, CSLC04, ASL1, DPE1, AT3G56330,
RPN8A, AT1G24430, ELIP2, CRR41, AT4G24290, PHE1, AT2G05260, MIR847, AT3G53365, CYN, AT4G37170, AT1G63110, AT1G64107, AT3G16850, AT2G44798, AT1G06070, UBC6, AT1G11510, HEMA1, TSD2, AT4G34780, GH9B16, AT2G41225, AT1G52825, BCAT-2,
AT5G54480, AT5G55060, AT5G60730, KIS, AT1G53180, AT4G04980, AT1G51030, AT3G12540, AT4G19140, AT4G10955, CB5-C, SDRB, AT1G36070, AT5G02420, UBP1B, AT1G73740, SSP5, AT1G72420, AT3G15550, HFR1, AT3G14170, AT2G19920, ATG13, BGLU46, AT5G48680,
AT1G63100, AT1G21340, AAE7, AT2G20670, AT4G01380, SNRK2-8, BIR6, AT3G09540, AT3G11640, AT4G28200, ABCG31, AT1G26550, AT5G57770, UMAMIT20, RLP47, NDT2, WRKY26, AT3G04440, EXPA21, RBL4, U11/U12-31K, AT3G45730, AT5G27920, AT3G21940, TIM23-3
